MARCH7
Homo sapiens, miEAA, NPInter mature

microRNAs (115):
hsa-miR-106a-3p hsa-miR-4269 hsa-miR-106b-3p hsa-miR-3149 hsa-miR-324-3p hsa-miR-32-3p hsa-miR-548d-3p hsa-miR-548w hsa-miR-4254 hsa-miR-4302 hsa-miR-3138 hsa-miR-30e-3p hsa-miR-450b-3p hsa-miR-526b-3p hsa-miR-455-3p hsa-miR-548i hsa-miR-222-3p hsa-miR-548c-3p hsa-miR-30a-3p hsa-miR-34b-3p hsa-miR-675-3p hsa-miR-670-3p hsa-miR-200a-3p hsa-miR-199b-3p hsa-miR-568
hsa-miR-548n hsa-miR-4257 hsa-miR-22-3p hsa-miR-218-1-3p hsa-miR-1252-5p hsa-miR-3171 hsa-miR-103b hsa-miR-17-3p hsa-miR-362-3p hsa-miR-487a-3p hsa-miR-3147 hsa-miR-30c-1-3p hsa-miR-500b-5p hsa-miR-223-3p hsa-miR-181d-5p hsa-miR-567 hsa-miR-20a-3p hsa-miR-361-3p hsa-miR-518a-3p hsa-miR-4317 hsa-miR-199a-3p hsa-miR-181b-5p hsa-miR-559 hsa-miR-3145-3p hsa-miR-302f
hsa-miR-507 hsa-miR-4286 hsa-miR-582-3p hsa-miR-2054 hsa-miR-224-3p hsa-miR-527 hsa-miR-4325 hsa-miR-1284 hsa-miR-19a-3p hsa-miR-1322 hsa-miR-378b hsa-miR-331-3p hsa-miR-586 hsa-miR-3155a hsa-miR-525-3p hsa-miR-519d-3p hsa-miR-1225-3p hsa-miR-1206 hsa-miR-548h-5p hsa-miR-891b hsa-miR-144-3p hsa-miR-3190-5p hsa-miR-98-5p hsa-miR-188-3p hsa-miR-1301-3p
hsa-miR-551b-3p hsa-miR-221-3p hsa-miR-124-3p hsa-miR-548b-3p hsa-miR-802 hsa-miR-374a-3p hsa-miR-1182 hsa-miR-544a hsa-miR-2276-3p hsa-miR-524-3p hsa-miR-141-3p hsa-miR-3156-5p hsa-miR-20b-3p hsa-miR-93-3p hsa-miR-545-3p hsa-miR-1272 hsa-miR-548a-5p hsa-miR-1914-3p hsa-miR-1236-3p hsa-miR-452-3p hsa-miR-3140-3p hsa-miR-664a-3p hsa-miR-656-3p hsa-miR-454-3p hsa-miR-30d-3p
hsa-miR-1245a hsa-miR-655-3p hsa-miR-493-3p hsa-miR-579-3p hsa-miR-590-3p hsa-miR-625-3p hsa-miR-19b-1-5p hsa-miR-557 hsa-miR-889-3p hsa-miR-297 hsa-miR-888-3p hsa-miR-216a-3p hsa-miR-620 hsa-miR-548j-5p hsa-miR-30b-3p
